Organism: Arabidopsis thaliana
Source: Gene Ontology annotations
Aspect: molecular function
Evidence codes: IBA biological aspect of ancestor; IDA direct assay; IEA electronic annotation; IMP mutant phenotype

Genes annotated directly (3):
- AT3G20390 (endoribonuclease L-PSP family protein): enables, IDA PMID:25070638; IBA
- AT4G04880: enables, IMP PMID:29884623; IEA
- FAC1: enables, IEA

Further genes annotated to more specific terms (19):
PHS1, AT4G29630, CDA1, AT3G05300, EMB2820, PyrD, AT4G29600, AT4G29650, AT4G29640, AT4G29570, AT4G29580, emb2191, AT5G28050, AT1G01760, AT3G48540, AT4G29610, RARE1, AT4G29620, TADA

GO term: deaminase activity
Catalysis of the removal of an amino group from a substrate, producing a substituted or nonsubstituted ammonia (NH4+/NH2R).
Identifier: GO:0019239
Parent terms: is a hydrolase activity, acting on carbon-nitrogen (but not peptide) bonds
Child terms with annotated genes: double-stranded RNA adenosine deaminase activity (1); adenosine deaminase activity (5); cytidine deaminase activity (10); dCMP deaminase activity (1); diaminohydroxyphosphoribosylaminopyrimidine deaminase activity (2); adenosine-phosphate deaminase activity (1); guanosine deaminase activity (2); N6-methyl-AMP deaminase activity (1); 2-iminobutanoate/2-iminopropanoate deaminase activity (1)
